Organism: Homo sapiens
Source: Enrichr library MAGMA Drugs and Diseases
Set type: genes mapped to variants associated with a trait
Resource: https://github.com/nybell/drugsets/tree/main/DATA/GENESETS

Genes (9):
PDGFRA, BRAF, KDR, PDGFRB, KIT, ERBB2, FLT4, YES1, FLT1

Gene list: Tivozanib
